Gene set: prespliceosome (GO:0071010)
Species: Danio rerio
Database: FishEnrichr library GO Cellular Component 2018
Set type: genes annotated to a Gene Ontology cellular component

Genes (15):
- lsm7 (LSM7 homolog, U6 small nuclear RNA and mRNA degradation associated)
- luc7l (LUC7-like (S. cerevisiae))
- luc7l3 (LUC7-like 3 pre-mRNA splicing factor)
- prpf39 (PRP39 pre-mRNA processing factor 39 homolog (yeast))
- prpf40a (PRP40 pre-mRNA processing factor 40 homolog A)
- sf3a1 (splicing factor 3a, subunit 1)
- sf3a2 (splicing factor 3a, subunit 2)
- sf3b1 (splicing factor 3b, subunit 1)
- si:ch211-114c17
- snrnp70 (small nuclear ribonucleoprotein 70 (U1))
- snrpb (small nuclear ribonucleoprotein polypeptides B and B1)
- snrpg (small nuclear ribonucleoprotein polypeptide G)
- u2af2a (U2 small nuclear RNA auxiliary factor 2a)
- u2af2b (U2 small nuclear RNA auxiliary factor 2b)
- zgc:158803 (zgc:158803)
